Organism: Danio rerio
Source: singleCellBase
Tissue: Embryos

Markers, PMID 32831172 (2):
coro1a, rac2

Markers, PMID 32831172 (2):
coro1a, rac2

Cell type: Blood cells, Embryos
Papers: An improved zebrafish transcriptome annotation for sensitive and comprehensive detection of cell type-specific genes
